GO term: ruffle assembly
Species: Macaca mulatta
Database: Gene Ontology annotations
Description: The aggregation, arrangement and bonding together of a set of components to form a ruffle, a projection at the leading edge of a crawling cell; the protrusions are supported by a microfilament meshwork. The formation of ruffles (also called membrane ruffling) is thought to be controlled by a group of enzymes known as Rho GTPases, specifically RhoA, Rac1 and cdc42.
Identifier: GO:0097178
Synonyms: membrane ruffle formation; membrane ruffling
Parent terms: is a ruffle organization; is a plasma membrane bounded cell projection assembly
Aspect: biological process
Evidence codes: IBA biological aspect of ancestor; IEA electronic annotation; ISS sequence or structural similarity

Genes annotated directly (2):
- AIF1 (allograft inflammatory factor 1): involved in, IEA; IBA; ISS
- AIF1L (allograft inflammatory factor 1 like): involved in, IBA

Genes annotated directly: involved in, IEA (5):
ARF6, BAG4, INPP5K, PIP5K1A, RAC1
